Organism: Mus musculus
Source: miEAA, GO Annotations indirect mature

microRNAs (23):
- mmu-miR-101a-3p
- mmu-miR-101b-3p
- mmu-miR-1187
- mmu-miR-1188-5p
- mmu-miR-128-3p
- mmu-miR-224-5p
- mmu-miR-27a-3p
- mmu-miR-27b-3p
- mmu-miR-3097-3p
- mmu-miR-3102-5p
- mmu-miR-329-3p
- mmu-miR-362-3p
- mmu-miR-466a-5p
- mmu-miR-466d-5p
- mmu-miR-466e-5p
- mmu-miR-466g
- mmu-miR-466i-5p
- mmu-miR-466k
- mmu-miR-466l-5p
- mmu-miR-466p-5p
- mmu-miR-541-5p
- mmu-miR-717
- mmu-miR-7b-5p

microRNA set: mitochondrial tryptophanyl-tRNA aminoacylation (GO:0070183)
